# regulation of rhodopsin mediated signaling pathway

Organism: Homo sapiens
Source: Harmonizome dataset GO Biological Process Annotations 2023
Set type: biological process
Association: gene-biological process associations from curated gene annotations
Measurement: association by literature curation

Any process that modulates the frequency, rate or extent of rhodopsin-mediated signaling. (Gene Ontology, GO_0022400)

Genes (9):
CAMKMT, GNAT1, GRK1, GRK4, GRK7, GUCY2D, GUCY2F, NMT1, NMT2

Link: http://amigo.geneontology.org/amigo/term/GO_0022400
